Organism: Danio rerio
Source: ZFIN single-gene phenotypes, by affected structure or process
Aspect: zebrafish anatomy

Genes whose perturbation gives this phenotype (12):
- racgap1 (Rac GTPase activating protein 1): (axon distended) racgap1<ta52a/ta52a> ZDB-PUB-160625-7; (axon disorganized) racgap1<ta52a/ta52a> ZDB-PUB-160625-7; (axon spatial pattern) racgap1<ta52a/ta52a> ZDB-PUB-160625-7
- kif15 (kinesin family member 15): (axon extension increased rate) knu3Tg + MO1-kif15 ZDB-PUB-140925-5
- hars (histidyl-tRNA synthetase): (axon branchiness) sb2Tg; zf3031Tg + MO1-hars ZDB-PUB-190528-33
- ttn.2 (titin, tandem duplicate 2): (mislocalised) ttn.2<uw3/uw3> (AB) ZDB-PUB-091023-70; (morphology) ttn.2<uw3/uw3> (AB) ZDB-PUB-091023-70
- etfa (electron transfer flavoprotein subunit alpha): (axon disorganized) etfa<vu463/vu463> ZDB-PUB-130710-30
- gli2a (GLI family zinc finger 2a): (morphology) gli2a<ty17a/ty17a> (AB) ZDB-PUB-091023-70; (mislocalised) gli2a<ty17a/ty17a> (AB) ZDB-PUB-091023-70
- smo (smoothened, frizzled class receptor): (mislocalised) smo<b641/b641> (AB) ZDB-PUB-091023-70; (morphology) smo<b641/b641> (AB) ZDB-PUB-091023-70
- chrna1 (cholinergic receptor nicotinic alpha 1 subunit): (morphology) chrna1<b107/b107> (AB) ZDB-PUB-091023-70
- meox1 (mesenchyme homeobox 1): (mislocalised) meox1<tm26/tm26> ZDB-PUB-070212-14
- agrn (agrin): (morphology) WT + MO1-agrn ZDB-PUB-061205-2
- chd7 (chromodomain helicase DNA binding protein 7): (decreased amount) TU + MO8-chd7 ZDB-PUB-160716-5
- mdkb (midkine b): (decreased amount) AB + MO1-mdkb + MO2-mdkb ZDB-PUB-071210-34

Further genes annotated to more specific terms (68):
klc4, fignl1, tou, rgs4, ptprfb, gli2b, ambra1b, nedd1, neo1a, gas7a, pnx, cxcr4b, runx3, cbfb, notch1a, npc2.1, dyrk2, fmr1, cdk5, cenpw, ache, tbxta, rbpja, scn8aa, tppp2,
dicer1, rad21a, prdm1a, slc16a2, isl1a, mecp2, fam53b, trarg1a, dpysl3, sf3b1, ext2, cdk10, rbpjb, nrg1, chrna2a, runx1, mib1, smad5, cdh1, pigu, ambra1a, clstn1, dla, rnf121, erbb3b,
neurog1, ssbp3a, bmp7a, ptprfa, psenen, gemin2, pigk, scn1laa, mmp25b, tmem59l, shank3a, ackr3b, fbxo5, atp1a3a, psen2, dpysl2b, bmp2b, sema3d

Phenotype: sensory neuron
Identifier: ZFA:0009053
Parent terms: is a afferent neuron
Child terms with annotated genes: trigeminal sensory neuron (6); Rohon-Beard neuron (71)
